BL326 (RFX5)
Homo sapiens, Harmonizome dataset NURSA Protein Complexes

Set type: protein complex
Association: protein-protein complex associations by identification of protein in complex recovered using IP-MS
Measurement: protein complex by immuno-precipitation followed by mass spectrometry

Genes (130):
- EEF1A1 (eukaryotic translation elongation factor 1 alpha 1)
- HSPA5 (heat shock protein family A (Hsp70) member 5)
- NOP56 (NOP56 ribonucleoprotein)
- DDX3X (DEAD-box helicase 3 X-linked)
- ARFGAP3 (ARF GTPase activating protein 3)
- CDC5L (cell division cycle 5 like)
- RUVBL1 (RuvB like AAA ATPase 1)
- TBL1XR1 (TBL1X/Y related 1)
- DDX39A (DExD-box helicase 39A)
- TARDBP (TAR DNA binding protein)
- WDR59 (WD repeat domain 59)
- DNTTIP1 (deoxynucleotidyltransferase terminal interacting protein 1)
- MSH2 (mutS homolog 2)
- RFX7 (regulatory factor X7)
- TUBB4B (tubulin beta 4B class IVb)
- PBRM1 (polybromo 1)
- HSPA1L (heat shock protein family A (Hsp70) member 1 like)
- PLEKHG4B (pleckstrin homology and RhoGEF domain containing G4B)
- HSPA2 (heat shock protein family A (Hsp70) member 2)
- PANK2 (pantothenate kinase 2)
- DSP (desmoplakin)
- WTAP (WT1 associated protein)
- RPLP0 (ribosomal protein lateral stalk subunit P0)
- NUMA1 (nuclear mitotic apparatus protein 1)
- HNRNPU (heterogeneous nuclear ribonucleoprotein U)
- HSP90B1 (heat shock protein 90 beta family member 1)
- U2AF1 (U2 small nuclear RNA auxiliary factor 1)
- HSPA8 (heat shock protein family A (Hsp70) member 8)
- NIBAN2 (niban apoptosis regulator 2)
- EFTUD2 (elongation factor Tu GTP binding domain containing 2)
- NDRG1 (N-myc downstream regulated 1)
- BOP1 (BOP1 ribosomal biogenesis factor)
- DDX3Y (DEAD-box helicase 3 Y-linked)
- NF1 (neurofibromin 1)
- RFXAP (regulatory factor X associated protein)
- LMNA (lamin A/C)
- SMARCC2 (SWI/SNF related BAF chromatin remodeling complex subunit C2)
- RUVBL2 (RuvB like AAA ATPase 2)
- CHD9 (chromodomain helicase DNA binding protein 9)
- NAT10 (N-acetyltransferase 10)
- NOLC1 (nucleolar and coiled-body phosphoprotein 1)
- ANLN (anillin, actin binding protein)
- NPM1 (nucleophosmin 1)
- ACTG1 (actin gamma 1)
- PRPF40A (pre-mRNA processing factor 40A)
- TOP2A (DNA topoisomerase II alpha)
- CLASP1 (cytoplasmic linker associated protein 1)
- DDX21 (DExD-box helicase 21)
- CCAR2 (cell cycle and apoptosis regulator 2)
- HCFC1 (host cell factor C1)
- RFXANK (regulatory factor X associated ankyrin containing protein)
- IARS1 (isoleucyl-tRNA synthetase 1)
- HSP90AB1 (heat shock protein 90 alpha family class B member 1)
- PCLO (piccolo presynaptic cytomatrix protein)
- ARFGEF3 (ARFGEF family member 3)
- CNN2 (calponin 2)
- RACGAP1 (Rac GTPase activating protein 1)
- DCD (dermcidin)
- TUBB6 (tubulin beta 6 class V)
- HDAC1 (histone deacetylase 1)
- RPS8 (ribosomal protein S8)
- POLDIP3 (DNA polymerase delta interacting protein 3)
- RPL23A (ribosomal protein L23a)
- DDX19A (DEAD-box helicase 19A)
- TUBB7P (tubulin beta 7 pseudogene)
- HNRNPR (heterogeneous nuclear ribonucleoprotein R)
- PCBP2 (poly(rC) binding protein 2)
- PRKDC (protein kinase, DNA-activated, catalytic subunit)
- GAPDH (glyceraldehyde-3-phosphate dehydrogenase)
- HSP90AA1 (heat shock protein 90 alpha family class A member 1)
- TUBA3E (tubulin alpha 3e)
- SFPQ (splicing factor proline and glutamine rich)
- TCOF1 (treacle ribosome biogenesis factor 1)
- PHF8 (PHD finger protein 8)
- LOC646976
- SMARCA5 (SNF2 related chromatin remodeling ATPase 5)
- RFC3 (replication factor C subunit 3)
- HSPB1 (heat shock protein family B (small) member 1)
- LILRB5 (leukocyte immunoglobulin like receptor B5)
- FNBP4 (formin binding protein 4)
- WDFY3 (WD repeat and FYVE domain containing 3)
- SEPTIN9 (septin 9)
- RABEP2 (rabaptin, RAB GTPase binding effector protein 2)
- TUBB (tubulin beta class I)
- ECT2 (epithelial cell transforming 2)
- DDX5 (DEAD-box helicase 5)
- TOP1 (DNA topoisomerase I)
- GTF2I (general transcription factor IIi)
- SYDE1 (synapse defective Rho GTPase activating protein 1)
- RFX5 (regulatory factor X5)
- CCT4 (chaperonin containing TCP1 subunit 4)
- TBL3 (transducin beta like 3)
- PFKP (phosphofructokinase, platelet)
- MAD1L1 (mitotic arrest deficient 1 like 1)
- GCN1 (GCN1 activator of EIF2AK4)
- RFC1 (replication factor C subunit 1)
- TUBB2A (tubulin beta 2A class IIa)
- SCAF8 (SR-related CTD associated factor 8)
- XRCC5 (X-ray repair cross complementing 5)
- RFC5 (replication factor C subunit 5)
- DDX27 (DEAD-box helicase 27)
- PRPF19 (pre-mRNA processing factor 19)
- PCBP1 (poly(rC) binding protein 1)
- ARID2 (AT-rich interaction domain 2)
- HSPA6 (heat shock protein family A (Hsp70) member 6)
- CDC42EP4 (CDC42 effector protein 4)
- ACTG2 (actin gamma 2, smooth muscle)
- HNRNPK (heterogeneous nuclear ribonucleoprotein K)
- IPO5 (importin 5)
- CLPP (caseinolytic mitochondrial matrix peptidase proteolytic subunit)
- TUBA4A (tubulin alpha 4a)
- FLNA (filamin A)
- RPRD2 (regulation of nuclear pre-mRNA domain containing 2)
- EIF4A3 (eukaryotic translation initiation factor 4A3)
- SLC46A3 (solute carrier family 46 member 3)
- TOP2B (DNA topoisomerase II beta)
- MKI67 (marker of proliferation Ki-67)
- DDB1 (damage specific DNA binding protein 1)
- PTBP1 (polypyrimidine tract binding protein 1)
- TUBA1C (tubulin alpha 1c)
- KIAA0513 (KIAA0513)
- PATL1 (PAT1 homolog 1, processing body mRNA decay factor)
- RPL7A (ribosomal protein L7a)
- RIN1 (Ras and Rab interactor 1)
- MATR3 (matrin 3)
- DDX17 (DEAD-box helicase 17)
- EEF1A2 (eukaryotic translation elongation factor 1 alpha 2)
- RIF1 (replication timing regulatory factor 1)
- HSPA1B (heat shock protein family A (Hsp70) member 1B)
- RFC4 (replication factor C subunit 4)
